# negative regulation of intestinal cholesterol absorption

Organism: Sus scrofa
Source: Gene Ontology annotations
Aspect: biological process
Evidence codes: IEA electronic annotation

Any process that stops, prevents, or reduces the frequency, rate or extent of uptake of cholesterol into the blood by absorption from the intestine.

Genes annotated directly (1):
- ABCG5 (ATP binding cassette subfamily G member 5): involved in, IEA

Identifier: GO:0045796
Synonyms: down regulation of cholesterol absorption; down-regulation of cholesterol absorption; downregulation of cholesterol absorption
Parent terms: is a regulation of intestinal cholesterol absorption; is a negative regulation of intestinal lipid absorption
Regulates: negatively regulates intestinal cholesterol absorption
